# sphingomyelin synthase activity

Organism: Danio rerio
Source: Gene Ontology annotations
Aspect: molecular function
Evidence codes: IBA biological aspect of ancestor; IEA electronic annotation

Catalysis of the reaction: 1,2-diacyl-sn-glycero-3-phosphocholine + ceramide = 1,2-diacyl-sn-glycerol + sphingomyelin.

Genes annotated directly (2):
- sgms1a (sphingomyelin synthase 1a): enables, IEA
- sgms2a (sphingomyelin synthase 2a): enables, IEA; IBA

Identifier: GO:0033188
Parent terms: is a phosphotransferase activity, for other substituted phosphate groups
